Phenotype: increased pontine nuclei size
Species: Mus musculus
Database: Mouse Genome Informatics, Mammalian Phenotype annotations of single-gene genotypes
Description: an increase in the size of the pontine nuclei
Identifier: MP:0020563
Synonyms: enlarged pontine nuclei; increased griseum pontis size
Parent terms: is a abnormal pontine nuclei size

Genes whose perturbation gives this phenotype (1):
- Efcab3 (EF-hand calcium binding domain 3): Efcab3<em1(IMPC)Wtsi>/Efcab3<em1(IMPC)Wtsi> PMID:30275530
